# protein-N-terminal asparagine amidohydrolase activity

Organism: Mus musculus
Source: Gene Ontology annotations
Aspect: molecular function
Evidence codes: IBA biological aspect of ancestor; IDA direct assay; IEA electronic annotation; ISO sequence orthology

Catalysis of the reaction: N-terminal L-asparaginyl-[protein] + H+ + H2O = N-terminal L-aspartyl-[protein] + NH4+. This reaction is the deamidation of an N-terminal asparagine residue in a peptide or protein.

Genes annotated directly (2):
- Ntaq1 (N-terminal glutamine amidase 1): enables, IEA
- Ntan1 (N-terminal Asn amidase): enables, IDA PMID:8910481; IEA; IBA; ISO

Identifier: GO:0008418
Parent terms: is a protein asparagine deamidase activity
